Keshan disease
Xenopus tropicalis, Alliance of Genome Resources disease annotations

A nutritional deficiency that is disease characterized by a cardiomyopathy secondary to selenium deficiency.

Identifier: DOID:0050083
Parent terms: is a cardiomyopathy; is a nutritional deficiency disease; is a Enterovirus Infections
Evidence codes: IEA electronic annotation

Associated genes (2):
- cyp1a1 (cytochrome P450 family 1 subfamily A member 1): marker via orthology, IEA based on CYP1A1 (Hsa)
- gpx1 (glutathione peroxidase 1): implicated via orthology, IEA based on GPX1 (Hsa)
